optic vesicle morphogenesis
Danio rerio, Gene Ontology annotations

The developmental process pertaining to the formation and shaping of the optic vesicle. This process begins with the specific processes that contribute to the appearance of the vesicle and ends when the vesicle has evaginated. The optic vesicle is the evagination of neurectoderm that precedes formation of the optic cup.

Identifier: GO:0003404
Parent terms: is a embryonic morphogenesis; is a tissue morphogenesis; part of embryonic camera-type eye morphogenesis
Child terms with annotated genes: optic vesicle formation (2)
Aspect: biological process
Evidence codes: IGI genetic interaction; IMP mutant phenotype

Genes annotated directly (2):
- efnb2a (ephrin B2a): acts upstream of or within, IGI with ZFIN:ZDB-MRPHLNO-050522-1, ZFIN:ZDB-MRPHLNO-050523-1, ZFIN:ZDB-MRPHLNO-131219-1 PMID:24026122; IGI with ZFIN:ZDB-MRPHLNO-050523-1, ZFIN:ZDB-MRPHLNO-131219-1 PMID:24026122; IMP PMID:24026122
- epha4a (eph receptor A4a): acts upstream of or within, IGI with ZFIN:ZDB-MRPHLNO-050522-1, ZFIN:ZDB-MRPHLNO-050523-1, ZFIN:ZDB-MRPHLNO-131219-1 PMID:24026122

Further genes annotated to more specific terms (2):
sema6a, plxna2
